Organism: Homo sapiens
Source: Enrichr library Rummagene signatures
Set type: gene sets mined from supplementary tables of open-access papers
Resource: https://rummagene.com/

Labelled up (273):
ABL1, ACAP2, ACSF3, ACTR3B, ADAMTS9, AEBP2, AFF3, AKAP8L, ANAPC7, ANKHD1, ANKHD1-EIF4EBP3, ANTXR1, ARHGAP10, ARHGEF12, ARID1B, ARVCF, ASH1L, ASPH, ATAD2B, ATIC, ATP1A3, ATXN10, BANP, BFAR, BTBD7,
CACTIN, CAMSAP1, CAND2, CAPNS1, CASTOR2, CASTOR3P, CBFA2T2, CCDC124, CECR2, CEP192, CERS6, CHAF1A, CLK3, CNTROB, COL1A1, CREB3L2, CREB5, CRIM1, CRISPLD2, CSNK1G1, CTDP1, CTNNA2, DCAF6, DCAF8, DCUN1D4,
DDX11, DDX11L8, DDX12P, DHCR24, DHX33, DIDO1, DLG1, DNA2, DNAJC6, DNMT3B, EBF1, EEF1A1, EEF1A1P5, EEIG1, EFEMP1, EIF3I, EIF4G3, EIF6, EPHX2, EXOC6B, FANCA, FARP2, FBXW9, FCSK, FGF14,
FIP1L1, FNDC3B, FOXK2, FUBP3, GABPB1, GADD45A, GALNT17, GAPVD1, GARIN1A, GATAD2A, GFPT1, GLB1, GLG1, GNB1, GPBP1, GRB10, GRIK5, GSK3B, HAUS6, HEATR5A, HIBADH, HNRNPC, HNRNPCL1, HNRNPCL2, HNRNPCL4,
IFT46, IKBKB, IL4R, INPP5D, INTS1, ITGAL, KDM4B, LAPTM4A, LARP1B, LCOR, LDLR, LIG1, LMO1, LPP, LRBA, LRIG1, MAP4K2, MARK3, MCOLN2, MED1, METAP2, MFN2, MFNG, MID2, MINK1,
MPPED2, MRPS5, MTCL2, MYBBP1A, MYBL2, MYH9, MYO10, MYO9B, MYT1L, NDST1, NEK6, NFATC1, NHS, NLK, NOLC1, NOMO1, NOMO2, NOMO3, NT5C3B, NUFIP2, NUP155, NUP214, NUP54, OTUD7A, P2RX4,
PARP8, PC, PCBP2, PDE4D, PDPR, PDSS1, PFKP, PGLS, PGS1, PHAF1, PHC3, PI4KA, PICALM, PIMREG, PIP5K1C, PPM1B, PPP1R12A, PPP1R13L, PPP2R3B, PPP4R1, PRKCA, PRKCI, PRKDC, PRRC2C, PTK2,
PTPRF, RAB11FIP1, RAPGEF1, RASAL2, RASGRF2, RBM19, RBM5, RERE, RFWD3, RFX2, RHOT1, RNF121, RPL18A, RPS19, RPS8, RRBP1, RTN4IP1, RUSC2, RYR1, SALL4, SCAP, SCN8A, SEC24A, SERINC2, SETD5,
SFMBT2, SHROOM3, SIK3, SIRT7, SLC19A1, SLC1A4, SLC25A25, SLC25A43, SLC66A2, SLC9D1, SLTM, SMAD6, SMARCA2, SMPD4, SMYD3, SNX27, SPECC1, SPIDR, SSH2, ST3GAL3, STIL, STK40, STX1A, SYTL3, TBC1D14,
TBCD, THADA, THBS1, TLE1, TLE4, TLK1, TMEM181, TMEM245, TMEM91, TNRC6C, TOLLIP, TP63, TRIM33, TRIM35, TRPC4AP, TRUB2, TTBK2, TTC7A, TTC7B, TTLL5, UBA52, UBAP2, UBE2D2, UBE3A, UBE3B,
UCK2, UGGT2, USHBP1, USP1, USP22, USP32, USP54, USP6, USP9Y, UTP4, VDAC3, VGLL4, VIRMA, VPS35L, WAC, WDR27, WSB1, ZC3H4, ZFAND3, ZFR, ZMYM2, ZNF354B, ZNF652

Gene set: PMC6340182-12943 2019 943 MOESM2 ESM.xls-up 16HBE-T Vs 16HBE-GeneSymbol
Study: PMC6340182
